erythromelalgia
Rattus norvegicus, Alliance of Genome Resources disease annotations

A neuropathy that is characterized by intense, burning pain of affected extremities, severe redness and increased skin temperature.

Identifier: DOID:9240
Synonyms: erythermalgia; erythromelalgias
Parent terms: is a peripheral vascular disease; is a neuropathy
Evidence codes: IEA electronic annotation

Associated genes (1):
- Scn9a (sodium voltage-gated channel alpha subunit 9): implicated via orthology, IEA based on SCN9A (Hsa)
